chiasma (GO:0005712)
Mus musculus, miEAA, GO Annotations indirect mature

microRNAs (6):
mmu-miR-136-5p mmu-miR-150-5p mmu-miR-301b-3p mmu-miR-3110-5p mmu-miR-5125 mmu-miR-5127
